ABP1 (Saccharomyces cerevisiae): relations recorded in curated interaction databases

ABP1 interacts with CHC1 (IntAct/BioGRID) [PMID 11805837, 15992543]; CHL1 (IntAct/BioGRID) [PMID 19841731]; CLN2 (IntAct) [PMID 19841731]; FAS1 (IntAct) [PMID 11805837]; LSG1 (IntAct) [PMID 14737190]; MTH1 (IntAct/BioGRID) [PMID 19841731]; NAB2 (BioGRID) [PMID 19840948]; SSA1 (IntAct) [PMID 23217712]; SSA2 (IntAct) [PMID 19536198]; TOM1 (BioGRID) [PMID 27552055].